Disease: autosomal recessive Robinow syndrome 2
Species: Rattus norvegicus
Database: Rat Genome Database disease ontology annotations
Description: A Robinow syndrome characterized bypostnatal mesomelic short stature and relative macrocephaly as well as dysmorphic facial features, including frontal bossing, hypertelorism, prominent eyes, wide short nose with anteverted nares, and triangular mouth that has material basis in homozygous or compound heterozygous mutation in the NXN gene on chromosome 17p13.
Identifier: DOID:0060974
Synonyms: NXN-RELATED CONDITION; RRS2
Parent terms: is a autosomal recessive disease; is a Robinow syndrome
Evidence codes: ISO sequence orthology

Genes annotated directly (1):
- Nxn (nucleoredoxin): ISO from OMIM; ISO from ClinVar PMID:25741868
